Organism: Candida dubliniensis CD36
Source: Gene Ontology annotations
Aspect: biological process
Evidence codes: IEA electronic annotation

Genes annotated directly (1):
- NHX1 (bifunctional K:H/Na:H antiporter): acts upstream of or within, IEA

Further genes annotated to more specific terms (1):
- PMA1 (H(+)-exporting P2-type ATPase)

GO term: regulation of pH
Any process involved in the maintenance of an internal equilibrium of hydrogen ions, thereby modulating the internal pH, within an organism or cell.
Identifier: GO:0006885
Synonyms: hydrogen ion homeostasis
Parent terms: is a monoatomic cation homeostasis; is a biological regulation
Child terms with annotated genes: regulation of intracellular pH (1)
